microRNA set: telencephalon development (GO:0021537)
Species: Homo sapiens
Database: miEAA, GO Annotations indirect mature

microRNAs (118):
hsa-miR-548ah-5p, hsa-miR-4723-5p, hsa-miR-6838-5p, hsa-miR-4428, hsa-miR-424-5p, hsa-miR-7-2-3p, hsa-miR-6737-5p, hsa-miR-106b-3p, hsa-miR-6127, hsa-miR-4533, hsa-miR-6739-5p, hsa-miR-4446-5p, hsa-miR-4447, hsa-miR-4685-3p, hsa-miR-6780b-5p, hsa-miR-4433b-3p, hsa-miR-642a-5p, hsa-miR-6129, hsa-miR-4287, hsa-miR-342-5p, hsa-miR-4271, hsa-miR-6130, hsa-miR-4472, hsa-miR-3609, hsa-miR-4525,
hsa-miR-6770-5p, hsa-miR-6870-5p, hsa-miR-4756-5p, hsa-miR-4463, hsa-miR-4664-5p, hsa-miR-93-5p, hsa-miR-335-5p, hsa-miR-107, hsa-miR-6819-5p, hsa-miR-7106-5p, hsa-miR-6812-5p, hsa-miR-552-5p, hsa-miR-526b-3p, hsa-miR-4747-5p, hsa-miR-4795-5p, hsa-miR-665, hsa-miR-4510, hsa-miR-15b-5p, hsa-miR-4779, hsa-miR-16-5p, hsa-miR-6756-5p, hsa-miR-1275, hsa-miR-505-3p, hsa-miR-6758-5p, hsa-miR-5688,
hsa-miR-4481, hsa-miR-1321, hsa-miR-2276-5p, hsa-miR-495-3p, hsa-miR-548au-3p, hsa-miR-4503, hsa-miR-5010-5p, hsa-miR-106b-5p, hsa-miR-195-5p, hsa-miR-5196-5p, hsa-miR-10a-3p, hsa-miR-1277-5p, hsa-miR-6133, hsa-miR-34a-5p, hsa-miR-4739, hsa-miR-7111-5p, hsa-miR-576-5p, hsa-miR-6733-5p, hsa-miR-608, hsa-miR-15a-5p, hsa-miR-4725-3p, hsa-miR-106a-5p, hsa-miR-6748-3p, hsa-let-7c-5p, hsa-miR-20b-5p,
hsa-miR-5698, hsa-miR-192-5p, hsa-miR-765, hsa-miR-449b-5p, hsa-miR-4665-5p, hsa-miR-6747-5p, hsa-miR-6766-5p, hsa-miR-3153, hsa-miR-450a-1-3p, hsa-miR-6792-5p, hsa-miR-4745-5p, hsa-miR-17-5p, hsa-miR-6873-5p, hsa-miR-34c-5p, hsa-miR-7106-3p, hsa-miR-5011-5p, hsa-miR-7-1-3p, hsa-miR-7155-5p, hsa-miR-6892-3p, hsa-miR-1296-3p, hsa-miR-519d-3p, hsa-miR-3924, hsa-miR-5584-3p, hsa-miR-625-5p, hsa-miR-3925-3p,
hsa-miR-4263, hsa-miR-103a-3p, hsa-miR-497-5p, hsa-miR-4799-5p, hsa-let-7i-5p, hsa-miR-1253, hsa-miR-6783-5p, hsa-miR-190a-3p, hsa-miR-302c-5p, hsa-miR-6825-5p, hsa-miR-20a-5p, hsa-miR-449a, hsa-miR-4433a-3p, hsa-miR-3679-3p, hsa-miR-4651, hsa-miR-26b-5p, hsa-miR-339-5p, hsa-miR-766-3p
